glycerone-phosphate O-acyltransferase activity
Saccharomyces cerevisiae S288C, Gene Ontology annotations

Catalysis of the reaction: acyl-CoA + glycerone phosphate = 1-acylglycerone 3-phosphate + CoA.

Identifier: GO:0016287
Parent terms: is a O-acetyltransferase activity
Aspect: molecular function
Evidence codes: IBA biological aspect of ancestor; IDA direct assay; IEA electronic annotation; RCA reviewed computational analysis

Genes annotated directly (2):
- GPT2 (bifunctional glycerol-3-phosphate/glycerone-phosphate O-acyltransferase GPT2): enables, IDA PMID:11544256; IEA; IBA; RCA (part of phospholipid biosynthetic process; occurs in cytosol; has input long-chain fatty acyl-CoA; has input glycerone phosphate(2-); has output 1-acylglycerone 3-phosphate); 1 more
- SCT1 (bifunctional glycerol-3-phosphate/glycerone-phosphate O-acyltransferase SCT1): enables, IDA PMID:11544256; IEA; IBA; RCA (part of phospholipid biosynthetic process; occurs in cytosol; has input long-chain fatty acyl-CoA; has input glycerone phosphate(2-); has output 1-acylglycerone 3-phosphate); 1 more
